# regulation of collagen biosynthetic process

Organism: Homo sapiens
Source: Harmonizome dataset GO Biological Process Annotations
Set type: biological process
Association: gene-biological process associations from curated gene annotations
Measurement: association by literature curation

Any process that modulates the frequency, rate or extent of the chemical reactions and pathways resulting in the formation of collagen, any of a group of fibrous proteins of very high tensile strength that form the main component of connective tissue in animals. (Gene Ontology, GO_0032965)

Genes (26):
TGFB1, IHH, AMELX, UTS2, MKX, F2R, UCN, F2, SERPINB7, BMP4, TGFB3, CIITA, SERPINF2, PPARG, SUCO, ENG, PDGFRB, ITGA2, IL6, WNT4, RGCC, CCN2, PPARD, SCX, HDAC2,
CCL2

Link: http://amigo.geneontology.org/amigo/term/GO:0032965
